Hantaan virus Lee: curated Gene Ontology annotations
Source: UniProt-GOA
Evidence codes: ISS sequence or structural similarity

host cell Golgi membrane (cellular component, GO:0044178)
- GP (Envelopment polyprotein): located in, ISS

host cell endoplasmic reticulum membrane (cellular component, GO:0044167)
- GP: located in, ISS

host cell mitochondrion (cellular component, GO:0033650)
- GP: located in, ISS

host cell surface (cellular component, GO:0044228)
- GP: located in, ISS

virion membrane (cellular component, GO:0055036)
- GP: located in, ISS
